# Coma

Organism: Homo sapiens
Source: Human Phenotype Ontology gene annotations

The complete absence of wakefulness and consciousness, which is evident through a lack of response to any form of external stimuli.

Genes with this phenotype in their diseases (91):
- STX11 (syntaxin 11): Familial hemophagocytic lymphohistiocytosis (ORPHA:540, occasional)
- MEN1 (menin 1): Insulinoma (ORPHA:97279, occasional); Multiple endocrine neoplasia type 1 (ORPHA:652, very rare)
- HADHB (hydroxyacyl-CoA dehydrogenase trifunctional multienzyme complex subunit beta): Mitochondrial trifunctional protein deficiency (ORPHA:746, occasional)
- CDKN1B (cyclin dependent kinase inhibitor 1B): Multiple endocrine neoplasia type 1 (ORPHA:652, very rare)
- NDUFS4 (NADH:ubiquinone oxidoreductase subunit S4): mitochondrial complex I deficiency, nuclear type 1 (OMIM:252010)
- CPT1A (carnitine palmitoyltransferase 1A): Carnitine palmitoyl transferase 1A deficiency (ORPHA:156, frequent); carnitine palmitoyl transferase 1A deficiency (OMIM:255120)
- UNC93B1 (unc-93B1 regulator of TLR signaling): Herpes simplex virus encephalitis (ORPHA:1930, occasional)
- IVD (isovaleryl-CoA dehydrogenase): Isovaleric acidemia (ORPHA:33, occasional); isovaleric acidemia (OMIM:243500)
- YY1 (YY1 transcription factor): Insulinoma (ORPHA:97279, occasional)
- MMAB (metabolism of cobalamin associated B): methylmalonic aciduria, cblB type (OMIM:251110)
- POLG (DNA polymerase gamma, catalytic subunit): Alpers-Huttenlocher syndrome (ORPHA:726, frequent)
- ACAT1 (acetyl-CoA acetyltransferase 1): Beta-ketothiolase deficiency (ORPHA:134, frequent)
- SLC25A20 (solute carrier family 25 member 20): Carnitine-acylcarnitine translocase deficiency (ORPHA:159, occasional); carnitine-acylcarnitine translocase deficiency (OMIM:212138)
- OTC (ornithine transcarbamylase): ornithine carbamoyltransferase deficiency (OMIM:311250, 31/69); Ornithine transcarbamylase deficiency (ORPHA:664, frequent)
- SLC19A3 (solute carrier family 19 member 3): biotin-responsive basal ganglia disease (OMIM:607483, 10/10)
- NIT1 (nitrilase 1): brain small vessel disease 4 (OMIM:621313, 1/1)
- CPT2 (carnitine palmitoyltransferase 2): encephalopathy, acute, infection-induced, susceptibility to, 4 (OMIM:614212); Carnitine palmitoyl transferase II deficiency, neonatal form (ORPHA:228308, occasional)
- MMAA (metabolism of cobalamin associated A): methylmalonic aciduria, cblA type (OMIM:251100)
- TTC19 (tetratricopeptide repeat domain 19): mitochondrial complex III deficiency nuclear type 2 (OMIM:615157, 2/4)
- BRAF (B-Raf proto-oncogene, serine/threonine kinase): Craniopharyngioma (ORPHA:54595, very rare)
- STXBP2 (syntaxin binding protein 2): Familial hemophagocytic lymphohistiocytosis (ORPHA:540, occasional)
- HMGCL (3-hydroxy-3-methylglutaryl-CoA lyase): 3-hydroxy-3-methylglutaric aciduria (ORPHA:20, occasional); 3-hydroxy-3-methylglutaric aciduria (OMIM:246450)
- PDX1 (pancreatic and duodenal homeobox 1): Isolated permanent neonatal diabetes mellitus (ORPHA:99885, occasional)
- ATP7B (ATPase copper transporting beta): Wilson disease (OMIM:277900)
- GCK (glucokinase): Isolated permanent neonatal diabetes mellitus (ORPHA:99885, occasional); Congenital glucokinase-related hyperinsulinism (ORPHA:79299, occasional)
- RANBP2 (RAN binding protein 2): Familial acute necrotizing encephalopathy (ORPHA:88619, very frequent); familial acute necrotizing encephalopathy (OMIM:608033)
- RNU2-2 (RNA, U2 small nuclear 2): developmental and epileptic encephalopathy 119 (OMIM:621304, 1/1)
- KYNU (kynureninase): Hydroxykynureninuria (ORPHA:79155, occasional)
- TBK1 (TANK binding kinase 1): Herpes simplex virus encephalitis (ORPHA:1930, occasional)
- BCKDHA (branched chain keto acid dehydrogenase E1 subunit alpha): maple syrup urine disease type 1A (OMIM:248600)
- FBP1 (fructose-bisphosphatase 1): Fructose-1,6-bisphosphatase deficiency (ORPHA:348, occasional); fructose-1,6-bisphosphatase deficiency (OMIM:229700)
- CACNA1A (calcium voltage-gated channel subunit alpha1 A): Familial or sporadic hemiplegic migraine (ORPHA:569, occasional); migraine, familial hemiplegic, 1 (OMIM:141500)
- POLR3K (RNA polymerase III subunit K): leukodystrophy, hypomyelinating, 21 (OMIM:619310, 1/2)
- CDKN2B (cyclin dependent kinase inhibitor 2B): Multiple endocrine neoplasia type 1 (ORPHA:652, very rare)
- MMUT (methylmalonyl-CoA mutase): Vitamin B12-unresponsive methylmalonic acidemia type mut0 (ORPHA:289916, very frequent); methylmalonic aciduria due to methylmalonyl-CoA mutase deficiency (OMIM:251000, 56/266); Vitamin B12-unresponsive methylmalonic acidemia type mut- (ORPHA:79312, very frequent)
- UNC13D (unc-13 homolog D): Familial hemophagocytic lymphohistiocytosis (ORPHA:540, occasional)
- MCCC2 (methylcrotonyl-CoA carboxylase subunit 2): 3-methylcrotonyl-CoA carboxylase 2 deficiency (OMIM:210210)
- TLR3 (toll like receptor 3): Herpes simplex virus encephalitis (ORPHA:1930, occasional)
- SLC22A5 (solute carrier family 22 member 5): systemic primary carnitine deficiency disease (OMIM:212140, 2/5)
- GCSH (glycine cleavage system protein H): multiple mitochondrial dysfunctions syndrome 7 (OMIM:620423, 2/2)
- CYC1 (cytochrome c1): mitochondrial complex III deficiency nuclear type 6 (OMIM:615453, 1/2)
- CFHR1 (complement factor H related 1): hemolytic uremic syndrome, atypical, susceptibility to, 1 (OMIM:235400)
- CPS1 (carbamoyl-phosphate synthase 1): carbamoyl phosphate synthetase I deficiency disease (OMIM:237300)
- TICAM1 (TIR domain containing adaptor molecule 1): Herpes simplex virus encephalitis (ORPHA:1930, occasional)
- ABCB1 (ATP binding cassette subfamily B member 1): ENCEPHALOPATHY, ACUTE TRANSIENT (OMIM:620950, 1/1)
- PRRT2 (proline rich transmembrane protein 2): Familial or sporadic hemiplegic migraine (ORPHA:569, occasional)
- PCCA (propionyl-CoA carboxylase subunit alpha): propionic acidemia (OMIM:606054)
- MCCC1 (methylcrotonyl-CoA carboxylase subunit 1): 3-methylcrotonyl-CoA carboxylase 1 deficiency (OMIM:210200, 1/1)
- SLC25A15 (solute carrier family 25 member 15): Hyperornithinemia-hyperammonemia-homocitrullinuria syndrome (ORPHA:415, occasional); ornithine translocase deficiency (OMIM:238970)
- HNF4A (hepatocyte nuclear factor 4 alpha): Congenital hyperinsulinism due to HNF4A deficiency (ORPHA:263455, very frequent)
- AUH (AU RNA binding methylglutaconyl-CoA hydratase): 3-methylglutaconic aciduria type 1 (ORPHA:67046, occasional)
- ACADM (acyl-CoA dehydrogenase medium chain): medium chain acyl-CoA dehydrogenase deficiency (OMIM:201450); Medium chain acyl-CoA dehydrogenase deficiency (ORPHA:42, occasional)
- MMADHC (metabolism of cobalamin associated D): methylmalonic acidemia cblD type (OMIM:620953, 1/1)
- NDUFA2 (NADH:ubiquinone oxidoreductase subunit A2): mitochondrial complex I deficiency, nuclear type 13 (OMIM:618235, 1/1)
- PCCB (propionyl-CoA carboxylase subunit beta): propionic acidemia (OMIM:606054)
- ALDOB (aldolase, fructose-bisphosphate B): hereditary fructose intolerance (OMIM:229600); Hereditary fructose intolerance (ORPHA:469, very rare)
- PRF1 (perforin 1): Familial hemophagocytic lymphohistiocytosis (ORPHA:540, occasional); familial hemophagocytic lymphohistiocytosis 2 (OMIM:603553)
- KCNJ11 (potassium inwardly rectifying channel subfamily J member 11): Isolated permanent neonatal diabetes mellitus (ORPHA:99885, occasional)
- HADHA (hydroxyacyl-CoA dehydrogenase trifunctional multienzyme complex subunit alpha): Mitochondrial trifunctional protein deficiency (ORPHA:746, occasional)
- HMBS (hydroxymethylbilane synthase): Acute intermittent porphyria (ORPHA:79276, very rare)
- SQOR (sulfide quinone oxidoreductase): sulfide quinone oxidoreductase deficiency (OMIM:619221, 2/3)
- LYRM7 (LYR motif containing 7): mitochondrial complex III deficiency nuclear type 8 (OMIM:615838, 1/1)
- SLC25A13 (solute carrier family 25 member 13): citrullinemia, type II, adult-onset (OMIM:603471, 3/19); Citrullinemia type II (ORPHA:247585, occasional)
- ABCC8 (ATP binding cassette subfamily C member 8): hypoglycemia, leucine-induced (OMIM:240800); Isolated permanent neonatal diabetes mellitus (ORPHA:99885, occasional)
- OXCT1 (3-oxoacid CoA-transferase 1): Succinyl-CoA:3-oxoacid CoA transferase deficiency (ORPHA:832, occasional)
- MC2R (melanocortin 2 receptor): glucocorticoid deficiency 1 (OMIM:202200, 1/1)
- TANGO2 (transport and golgi organization 2 homolog): recurrent metabolic encephalomyopathic crises-rhabdomyolysis-cardiac arrhythmia-intellectual disability syndrome (OMIM:616878, 1/1)
- SOX10 (SRY-box transcription factor 10): PCWH syndrome (OMIM:609136, 1/3)
- CFH (complement factor H): hemolytic uremic syndrome, atypical, susceptibility to, 1 (OMIM:235400)
- SCN1A (sodium voltage-gated channel alpha subunit 1): Familial or sporadic hemiplegic migraine (ORPHA:569, occasional)
- HMGCS2 (3-hydroxy-3-methylglutaryl-CoA synthase 2): 3-hydroxy-3-methylglutaryl-CoA synthase deficiency (OMIM:605911, 16/20)
- NAXE (NAD(P)HX epimerase): encephalopathy, progressive, early-onset, with brain edema and/or leukoencephalopathy, 1 (OMIM:617186, 6/6)
- ASS1 (argininosuccinate synthase 1): citrullinemia type I (OMIM:215700)
- ATP1A2 (ATPase Na+/K+ transporting subunit alpha 2): Familial or sporadic hemiplegic migraine (ORPHA:569, occasional); migraine, familial hemiplegic, 2 (OMIM:602481, 6/8)
- EIF2B5 (eukaryotic translation initiation factor 2B subunit epsilon): leukoencephalopathy with vanishing white matter 5 (OMIM:620315, 3/4)
- FH (fumarate hydratase): Fumaric aciduria (ORPHA:24, occasional)
- INSR (insulin receptor): Hyperinsulinism due to INSR deficiency (ORPHA:263458, occasional)
- CFHR3 (complement factor H related 3): hemolytic uremic syndrome, atypical, susceptibility to, 1 (OMIM:235400)
- DNM1L (dynamin 1L): encephalopathy, lethal, due to defective mitochondrial peroxisomal fission 1 (OMIM:614388, 1/1)
- HLCS (holocarboxylase synthetase): holocarboxylase synthetase deficiency (OMIM:253270); Holocarboxylase synthetase deficiency (ORPHA:79242, occasional)
- ASL (argininosuccinate lyase): argininosuccinic aciduria (OMIM:207900)
- GK (glycerol kinase): inborn glycerol kinase deficiency (OMIM:307030)
- PPOX (protoporphyrinogen oxidase): Variegate porphyria (ORPHA:79473, very rare)
- STAT3 (signal transducer and activator of transcription 3): Isolated permanent neonatal diabetes mellitus (ORPHA:99885, occasional)
- NAGS (N-acetylglutamate synthase): hyperammonemia due to N-acetylglutamate synthase deficiency (OMIM:237310, 2/3); Hyperammonemia due to N-acetylglutamate synthase deficiency (ORPHA:927, occasional)
- CTNNB1 (catenin beta 1): Craniopharyngioma (ORPHA:54595, very rare)
- SLC7A7 (solute carrier family 7 member 7): lysinuric protein intolerance (OMIM:222700); Lysinuric protein intolerance (ORPHA:470, occasional)
- TRAF3 (TNF receptor associated factor 3): Herpes simplex virus encephalitis (ORPHA:1930, occasional)
- INS (insulin): Isolated permanent neonatal diabetes mellitus (ORPHA:99885, occasional)
- APP (amyloid beta precursor protein): ABeta amyloidosis, Italian type (ORPHA:324713, frequent); ABetaL34V amyloidosis (ORPHA:324703, very frequent)
- IL18BP (interleukin 18 binding protein): hepatitis, fulminant viral, susceptibility to (OMIM:618549, 1/1)

Further genes annotated to more specific terms (15):
- AKT2 (AKT serine/threonine kinase 2)
- ETFA (electron transfer flavoprotein subunit alpha)
- ETFB (electron transfer flavoprotein subunit beta)
- ETFDH (electron transfer flavoprotein dehydrogenase)
- GLUD1 (glutamate dehydrogenase 1)
- HADH (hydroxyacyl-CoA dehydrogenase)
- HNF1A (HNF1 homeobox A)
- MRAP (melanocortin 2 receptor accessory protein)
- NFKB2 (nuclear factor kappa B subunit 2)
- NNT (nicotinamide nucleotide transhydrogenase)
- PCK1 (phosphoenolpyruvate carboxykinase 1)
- PCK2 (phosphoenolpyruvate carboxykinase 2, mitochondrial)
- STAR (steroidogenic acute regulatory protein)
- TXNRD2 (thioredoxin reductase 2)
- UCP2 (uncoupling protein 2)

Identifier: HP:0001259
Synonyms: Persistent vegetative state; Stupor; Unconsciousness
Parent terms: is a Reduced consciousness
Child terms with annotated genes: Hypoglycemic coma (22)
